Organism: Homo sapiens
Source: DSigDB
Evidence: PubChem bioassay activity

Targets (1):
- HTR1B (5-hydroxytryptamine receptor 1B)

Compound: SB236057
